KLF4 (KLF transcription factor 4) (part 2 of 6)
Homo sapiens, UniBind robust binding sites

Method: ChIP-seq peaks with a well-placed motif match, within 1000 bases of a transcription start site; from most of the collection's experiments

Genes with a site, most supported first, continued:
SND1, ENSG00000240790, RBM28, RNU7-27P, IMPDH1, RNA5SP242, RNA5SP243, UBE2H, ENSG00000244036, LINC-PINT, CNOT4, ATP6V0A4, ZC3HAV1, FMC1, FMC1-LUC7L2, AC083880.1, ZYX, FAM131B-AS2, ZNF398, ZNF425, SLC4A2, RNF32, RNF32-DT, ESYT2, AC018398.1,
ENSG00000248538, AF131216.5, VPS37A, CNOT7, POLR3D, TNFRSF10A, TNFRSF10A-DT, DPYSL2, DUSP4, GTF2E2, RAB11FIP1, EIF4EBP1, GPAT4, ENSG00000253133, XKR4-AS1, TGS1, TMEM68, RPS20, SNORD54, ENSG00000253603, SDR16C5, SDCBP, ASPH, MIR4470, MIR124-2HG,
SGK3, CSPP1, COPS5, UBE2W, ENSG00000258677, ENSG00000286113, PDP1, MIR378D2HG, MIR378D2, NDUFAF6, VPS13B, VPS13B-DT, ENSG00000253633, ENSG00000253669, ATP6V1C1, AP003550.1, OXR1, ENSG00000253582, SYBU, ZHX1, ATAD2, NTAQ1, RNF139, RNF139-DT, PCAT2,
CASC11, TSNARE1, AC134682.1, PUF60, ENSG00000287222, SHARPIN, MROH1, FBXL6, LRRC24, RPL8, MIR6850, BRD10, MIR4665, UHRF2, KDM4C, ACER2, AL391834.3, TOPORS, TZMP1, ENSG00000288684, UBE2R2, MYORG, SIGMAR1, AL162231.2, LOC730098,
ENSG00000261215, FANCG, ATOSB, UNC13B, RNF38, SLC25A51, ALDH1B1, ENTREP1, CARNMT1, VPS13A, VPS13A-AS1, TLE4, HNRNPK, RMI1, AGTPBP1, DAPK1, LOC124902204, BICD2, ENSG00000289031, MIR548AU, CDC14B, CORO2A, TGFBR1, RAD23B, DNAJC25,
DNAJC25-GNG10, LRRC37A5P, POLE3, C9orf43, AL138895.1, RPL35, ARPC5L, RABEPK, SLC2A8, TOR2A, SPTAN1, LOC101929270, LRRC8A, KYAT1, MIGA2, LINC01503, LOC124900275, ASB6, PTGES, UBE2V1P4, ENSG00000288956, ENSG00000289000, RALGDS, VAV2, TMEM250,
DNLZ, SNAPC4, FBXW5, C8G, EXD3, NOXA1, TCEANC, PIGA, CLTRN, ENSG00000285602, CA5BP1, RBBP7, NHS, ACOT9, POLA1, ENSG00000289570, USP9X, ENSG00000231566, ENSG00000236751, RBM3, AC115618.1, OTUD5, ENSG00000288908, RNU6-722P, TFE3,
ENSG00000227486, KLF8, SLC25A53, WDR44, ZDHHC9, LINC00632, LINC01409, ENSG00000291215, SAMD11, AL645608.7, ISG15, AL645608.1, LOC100288175, RNF223, SDF4, B3GALT6, CCNL2, ATAD3A, SSU72, SSU72-AS1, MIB2, AL691432.2, PRKCZ, PRKCZ-DT, SKI,
TTC34, TPRG1L, AL513320.1, WRAP73, CEP104, DFFB, C1orf174, LINC01134, KCNAB2, RNF207, ENSG00000226944, HES2, PLEKHG5, KLHL21, PHF13, DNAJC11, PER3, PARK7, RERE, GPR157, ENSG00000289914, SPSB1, SLC25A33, CTNNBIP1, LZIC,
NMNAT1, AL357140.2, AL139424.3, PEX14, EXOSC10, ENSG00000230337, FBXO2, FBXO44, MAD2L2, RNU5E-1, AL021155.5, MFN2, AL096840.2, AC254633.1, ENSG00000288927, KAZN, FHAD1, CASP9, TMEM82, AL451042.1, SZRD1, NECAP2, ATP13A2, ENSG00000288636, SDHB,
UBR4, CAPZB, MICOS10, ENSG00000158747, TMCO4, PLA2G2C, CDA, HP1BP3, ECE1, ALPL, USP48, LINC00339, LINC01635, ENSG00000289694, ZBTB40, LUZP1, HNRNPR, ASAP3, LOC107984928, ELOA, HMGCL, IL22RA1, AL445648.1, CLIC4, ENSG00000284657,
PDIK1L, CRYBG2, RPS6KA1, MIR1976, PIGV, GPN2, TRNP1, CHMP1AP1, PTAFR, PHACTR4, ENSG00000289291, LOC400748, SNRNP40, ZCCHC17, AL354919.2, TXLNA, HDAC1, AL109945.1, BSDC1, ZBTB8A, SYNC, AC114489.1, TRIM62, GJB5, GJB3,
SFPQ, CLSPN, AGO1, MNMIP1, AL596257.1, SNIP1, GNL2, AL513220.1, MANEAL, AKIRIN1, MYCL, ZMYND12, PPCS, ERMAP, SVBP, ZNF691, ENSG00000288955, TMEM125, KDM4A, ENSG00000284989, ENSG00000236200, CCDC24, RNU5F-1, BTBD19, ENSG00000290041,
TMEM69, MAST2, PIK3R3, RAD54L, LRRC41, UQCRH, NSUN4, FAAH, MKNK1, MOB3C, TAL1, ELAVL4-AS1, ENSG00000290102, EPS15, NRDC, RAB3B, AL513218.2, CC2D1B, CPT2, NDC1, TTC4, TTC22, DHCR24, ENSG00000233203, AC096536.2,
OMA1, AL035411.3, LOC101926907, ENSG00000237352, L1TD1, DOCK7, DOCK7-DT, FOXD3, FOXD3-AS1, PGM1, ROR1-AS1, DNAJC6, LEPR, LEPROT, DNAI4, ENSG00000289394, LRRC40, SRSF11, ENSG00000235079, ZRANB2, ZRANB2-DT, FUBP1, RN7SKP247, TTLL7, SSX2IP,
LMO4, KYAT3, RBMXL1, GBP6, LRRC8B, CDC7, EVI5, DIPK1A, ENSG00000289544, MTF2, FNBP1L, MIR760, AL049796.1, GCLM, RWDD3, RWDD3-DT, PTBP2, SNX7, ENSG00000280040, SLC35A3, AC118553.1, ENSG00000283761, SLC71A1, ENSG00000288826, EXTL2,
AC104506.1, ENSG00000225938, S1PR1, STXBP3, GPSM2, CLCC1, TAF13, AL356488.2, SCARNA2, SARS1, PSRC1, STRIP1, LOC105378895, RBM15, RBM15-AS1, LRIF1, AL360270.3, DENND2D, LINC01750, LINC02884, RHOC, PPM1J, ENSG00000261595, MAGI3, DCLRE1B,
AP4B1, AL591742.2, SYT6, DENND2C, CSDE1, IGSF3, CD101-AS1, TRIM45, SPAG17, LOC105378930, WARS2, WARS2-AS1, PHGDH, ADAM30, ANKRD35, PEX11B, GNRHR2, LIX1L-AS1, RBM8A, ENSG00000280778, ENSG00000289565, RNVU1-8, FMO5, CHD1L, ACP6,
ENSG00000234283, MTMR11, RPRD2, ADAMTSL4, MIR4257, LOC107985203, ARNT, ANXA9, BNIPL, TUFT1, AL365436.2, C2CD4D, THEM5, THEM4, AL450992.1, S100A11, FLG, LCE3E, S100A6, S100A16, CHTOP, ENSG00000271853, AL162258.2, CRTC2, HAX1,
IL6R, UBE2Q1, SHC1, CKS1B, ZBTB7B, ADAM15, Y_RNA, EFNA1, SLC50A1, MTX1, FDPS, RIT1, ARHGEF2, MEX3A, BGLAP, PAQR6, GLMP, MEF2D, HDGF, ETV3, SNHG28, LOC124904434, IGSF9, LINC01133, PEA15,
TSTD1, ENSG00000270149, ENSG00000228917, PFDN2, NIT1, B4GALT3, NDUFS2, ENSG00000289141, DUSP12, UAP1, ENSG00000259788, NUF2, RGS5, LOC127814295, BLZF1, NME7, FMO4, VAMP4, METTL13, SUCO, PRDX6-AS1, RC3H1, RC3H1-DT, RABGAP1L, RABGAP1L-DT,
MRPS14, ENSG00000230777, CRYZL2P, RASAL2, RASAL2-AS1, ENSG00000289432, ABL2, SOAT1, TDRD5, CEP350, AL353708.1, XPR1, KIAA1614-AS1, IER5, ENSG00000289589, GLUL, RGS16, SMG7, SMG7-AS1, RGL1, ARPC5, IVNS1ABP, ENSG00000273004, TPR, ODR4,
ENSG00000274702, RGS2, RO60, UCHL5, ASPM, ZBTB41, ENSG00000290127, DENND1B, KIF14, TMEM9, PKP1, TNNT2, TIMM17A, PPP1R12B, KDM5B, ENSG00000228288, AC098934.4, PPFIA4, LINC01353, ATP2B4, LOC105371689, PPP1R15B, ENSG00000288934, DSTYK, TMCC2,
ELK4, C1orf116, CD46, AL023754.2, LAMB3, C1orf74, IRF6, ENSG00000289700, SYT14, DTL, INTS7, PACC1, AC092803.1, NSL1, TATDN3, C1orf115, DUSP10, ENSG00000228437, ENSG00000238042, MIA3, TP53BP2, ENSG00000288999, SEPTIN7P13, ENSG00000291068, DEGS1,
LOC101927143, CNIH4, CNIH3, CNIH3-AS2, DNAH14, LBR, ENSG00000270598, LOC124904530, CDC42BPA, WNT9A, IBA57-DT, OBSCN-AS1, TRIM17, H2AC25, H2BC26, RNA5SP18, NUP133, ENSG00000223635, ABCB10, URB2, TAF5L, GNPAT, FSAF1, SPRTN, EXOC8,
NTPCR, MAP3K21, AL360006.1, ENSG00000289057, LINC01132, TBCE, LOC124904559, ENSG00000229291, AL133390.1, ZBTB18, ENSG00000289055, ADSS2, CATSPERE, HNRNPU, BX323046.1, SCCPDH, LINC02897, LARP4B, PITRM1, ENSG00000289994, TASOR2, GDI2, AL596094.1, MIR3155A, MIR3155B,
ENSG00000238266, LINC00706, ENSG00000285845, TAF3, CELF2, ECHDC3, RN7SL198P, ACBD7, PTER, RSU1, LOC105376435, STAM, STAM-DT, NSUN6, AL358780.1, DNAJC1, KIAA1217, AL356113.1, ENSG00000279029, ENKUR, THNSL1, PDSS1, SELENOOLP, ENSG00000279212, ABI1,
MASTL, YME1L1, ACBD5, MPP7, ENSG00000282996, WAC, ENSG00000254635, ENSG00000232624, SVIL, ZNF438, AL359546.1, ZEB1, ZEB1-AS1, CCDC7, ENSG00000286409, ITGB1, ITGB1-DT, CUL2, ZNF248, ENSG00000236514, ZNF25, ZNF25-DT, HNRNPF, ZNF487, ZNF488,
CISD1, REEP3, CTNNA3, DDX50, DDX21, VPS26A, HK1, TACR2, FAM241B, MACROH2A2, AIFM2, SGPL1, ENSG00000289738, SLC29A3, PSAP, ENSG00000289592, DDIT4, MICU1, MRPS16, ENSG00000227540, USP54, POFUT4, ENSG00000279689, AL596247.1, ADK,
AP3M1, KAT6B, SAMD8, ENSG00000272692, AC010997.5, ENSG00000225652, RPS24, ZMIZ1-AS1, ZCCHC24, ENSG00000235924, ENSG00000271880, ENSG00000272734, AL136982.7, MINPP1, MIR4678, ENSG00000286445, ATAD1, CFL1P1, PTEN, FAS, ACTA2, LIPA, MIR107, PANK1, PANK1-AS1,
PCGF5, KIF11, MYOF, NOC3L, TBC1D12, ENSG00000234026, SORBS1, ALDH18A1, ENTPD1-AS1, MMS19, UBTD1, MARVELD1, PYROXD2, SLC25A28, ENSG00000260475, ENTPD7, AL133353.1, BLOC1S2, SEMA4G, LZTS2, SFXN3, PDZD7, ENSG00000288844, AL133387.1, BTRC,
NPM3, OGA, KCNIP2-AS1, HPS6, PITX3, NFKB2, CNNM2, LOC107984265, CALHM2, SH3PXD2A-AS1, STN1, GSTO1, ENSG00000228261, ITPRIP, CFAP58, CFAP58-DT, ADD3-AS1, LOC105378482, DUSP5, SMC3, SHOC2, BBIP1, CASP7, CCDC186, MIR2110,
SHTN1, AC023283.1, MIR3663HG, MIR3663, RAB11FIP2, CASC2, BAG3, ENSG00000282413, MCMBP, AC063960.2, PLEKHA1, C10orf88, IKZF5, ACADSB, AL357127.1, CHST15, LHPP, CTBP2, AL157888.1, EDRF1, EDRF1-DT, AL158835.2, BNIP3, INPP5A, TUBGCP2,
ZNF511, ZNF511-PRAP1, ECHS1, PAOX, MTG1, BET1L, RIC8A, MIR6743, PTDSS2, EPS8L2, DEAF1, PNPLA2, CRACR2B, CD81, CD81-AS1, TSSC4, MIR4687, RRM1, OR51H1, TRIM34, FHIP1B, CNGA4, ARFIP2, TIMM10B, ENSG00000283977,
AC091564.6, TPP1, ZNF215, PPFIBP2, CYB5R2, TRIM66, RPL27A, ENSG00000255159, IPO7, WEE1, LINC02709, SBF2, EIF4G2, RRAS2, C11orf58, KCNJ11, LDHA, UEVLD, ENSG00000270607, HTATIP2, FANCF, SVIP, AC006299.1, LINC00678, EIF3M,
TCP11L1, HIPK3, C11orf91, FBXO3, LINC02722, CAPRIN1, PDHX, APIP, CD44, CD44-DT, ENSG00000255443, TRIM44, COMMD9, ALKBH3, ENSG00000246250, SLC35C1, CRY2, LARGE2, ENSG00000289990, CREB3L1, MDK, ATG13, HARBI1, CKAP5, LRP4-AS1,
ARFGAP2, DDB2, NR1H3, ACP2, MADD, PSMC3, MTCH2, AGBL2, CNOT12, AP000781.1, TIMM10, CLP1, ZDHHC5, MED19, TMX2, TMX2-CTNND1, FAM111B, ENSG00000289635, FAM111A, ENSG00000255139, PATL1, MRPL16, TKFC, DDB1, TMEM138,
CYB561A3, SYT7, LOC101927495, FADS1, MIR1908, FADS2, FTH1, ENSG00000279491, EEF1G, ENSG00000289562, TUT1, ENSG00000255508, MTA2, INTS5, UBXN1, POLR2G, TAF6L, AP001160.2, TMEM223, MIR6514, STX5, STX5-DT, TEX54, SNHG1, SNORD25,
SNORD27, SNORD26, PLAAT5, RTN3, MARK2, STIP1, ENSG00000289486, FKBP2, LOC114841035, ESRRA, PRDX5, TRMT112, CCDC88B, RPS6KA4, NRXN2, ATG2A, ARL2, ARL2-SNX15, MRPL49, FAU, CDC42EP2, SLC25A45, ENSG00000278144, ENSG00000278050, AP000769.2,
MASCRNA, LTBP3, KCNK7, PCNX3, MUS81, DRAP1, C11orf68, RAB1B, ENSG00000254762, AP001107.3, ENSG00000289560, PELI3, BBS1, RCE1, SYT12, KDM2A, CLCF1, ENSG00000256514, AP003419.3, PITPNM1, ALDH3B1, TCIRG1, KMT5B, TPCN2, MYEOV,
ENSG00000260877, LTO1, FADD, FAM86C1P, ENSG00000291186, FOLR3P1, ENSG00000256007, P2RY2, LOC124902709, ARHGEF17, RELT, PAAF1, COA4, UCP2, AP003717.4, C2CD3, PPME1, AP001372.1, GDPD5, SERPINH1, THAP12, AP003119.3, ACER3, MYO7A, AQP11,
RSF1, AAMDC, KCTD14, GAB2, CCDC83, ENSG00000279742, FZD4, FZD4-DT, SLC36A4, TAF1D, BKGD, ENSG00000284057, MED17, FAM76B, CEP57, YAP1-DT, BIRC3, BIRC2, ENSG00000288833, CARD16, CARD18, MSANTD4, AASDHPPT, KBTBD3, SLC35F2,
RAB39A, ACAT1, AP002433.1, C11orf65, EXPH5, ENSG00000289465, CRYAB, HSPB2, HSPB2-C11orf52, DIXDC1, NCAM1, HTR3A, RBM7, C11orf71, ENSG00000255663, BUD13, BUD13-DT, MPZL2, ENSG00000280032, ENSG00000255239, CENATAC, ENSG00000255121, RPS25, TRAPPC4, ENSG00000283704,
DPAGT1, ENSG00000289124, HINFP, NLRX1, RNF26, USP2-AS1, USP2, TRIM29, SC5D, MIR100HG, HSPA8, AP000926.2, ZNF202, ENSG00000290080, NRGN, ROBO3, EI24, STT3A, ENSG00000149557, CHEK1, ENSG00000288907, TIRAP-AS1, DCPS, ST3GAL4, LINC02098,
KCNJ5-AS1, ARHGAP32, APLP2, B4GALNT3, WNK1, FBXL14, WNT5B, DCP1B, AC005342.1, ENSG00000256902, TSPAN9, PARP11, DYRK4, ANO2, PLEKHG6, VAMP1, NCAPD2, MRPL51, GAPDH, LPAR5, ZNF384, ENSG00000289303, MLF2, USP5, C12orf57,
RNU7-1, U47924.2, CLSTN3, AC018653.3, MFAP5, LOC105369728, ENSG00000291107, STYK1, LRP6, DUSP16, GPR19, CDKN1B, APOLD1, GPRC5A, HEBP1, HTR7P1, AC023790.2, ATF7IP, ENSG00000244573, ENSG00000290040, ERP27, ARHGDIB, EPS8, DERA, PLEKHA5,
PYROXD1, C2CD5, ENSG00000250166, KRAS, TM7SF3, PPFIBP1, CCDC91, AC022364.1, ERGIC2, CPNE8, GXYLT1, NELL2, PLEKHA8P1, ANO6, ENSG00000273015, ARID2, ENSG00000289229, SLC38A1, SLC38A2, SLC38A2-AS1, AC008083.2, RAPGEF3, SLC48A1, PFKM, CACNB3,
FKBP11, ARF3, ENSG00000272822, WNT10B, KMT2D, RHEBL1, ENSG00000258101, DNAJC22, MCRS1, PRPF40B, BCDIN3D, RACGAP1, SMARCD1, LARP4, SLC11A2, CSRNP2, SMAGP, SLC4A8, GALNT6, ACVRL1, KRT8, SPRYD3, IGFBP6, SLC61A1, SP1,
PCBP2, LINC02381, AC023794.6, HNRNPA1, OR6C4, PA2G4, MYL6, MYL6B-AS1, CS, ENSG00000257303, SPRYD4, ATP5F1B, SNORD59A, NACA, NEMP1, LRP1, COXFA4L2, GLI1, LOC124902947, LOC128125814, PIP4K2C, DTX3, ARHGEF25, OS9, AGAP2-AS1,
TSPAN31, METTL1, EEF1AKMT3, ENSG00000257921, CTDSP2, LRIG3, AC108721.2, SLC16A7, TAFA2, SRGAP1, XPOT, TBC1D30, GNS, ENSG00000288591, AC026124.2, LINC02454, RPL21P18, CAND1, NUP107, LOC100507250, SLC35E3, RAB3IP, FAABTP, RAB21, CSRP2,
AC124784.1, E2F7, SLC6A15, RLIG1, TMTC3, CEP290, ENSG00000139323, GALNT4, ENSG00000270344, ATP2B1, ATP2B1-AS1, EEA1, LOC105369911, NDUFA12, LTA4H, CFAP54, RNU4-41P, APAF1, IKBIP, BLTP3B, SCYL2, DEPDC4, UTP20, DRAM1, PAH,
NT5DC3, ENSG00000257327, NUAK1, POLR3B, RIC8B, ENSG00000257545, ENSG00000258072, USP30, ALKBH2, UNG, FAM222A, ANAPC7, ARPC3, VPS29, RAD9B, ENSG00000278993, HECTD4, PLBD2, FBXW8, WSB2, VSIG10, TAOK3, PRKAB1-AS1, PRKAB1, RAB35,
RAB35-AS1, PXN, SRSF9, DYNLL1, NRAV, COQ5, ANAPC5, ORAI1, ENSG00000286586, RHOF, B3GNT4, DIABLO, ABCB9, OGFOD2, ENSG00000256028, ARL6IP4, MPHOSPH9, MTRFR, SBNO1, SBNO1-AS1, MIR8072, TCTN2, LINC00939, LINC02826, STX2,
ENSG00000279283, PUS1, LINC02361, FBRSL1, ZMYM5, AL355001.2, GJB2, ZDHHC20, SPATA13, MTMR6, RNF6, AL138966.2, LNX2, PAN3, FLT1, ENSG00000279393, POMP, ENSG00000289569, SLC7A1, HSPH1, FRY, BRCA2, ZAR1L, SPART-AS1, CCNA1,
TRPC4, ENSG00000287477, PROSER1, NHLRC3, DGKH, GTF2F2, RN7SL288P, SUCLA2-AS1, NUDT15, ITM2B, RB1, RB1-DT, RCBTB2, AL157813.1, ENSG00000287599, ENSG00000289900, CAB39L, SETDB2, PHF11, ARL11, EBPL, KPNA3, AL136301.1, SPRYD7, ENSG00000289894,
ATP7B, ALG11, NEK5, LOC101929657, NEK3, MRPS31P5, VPS36, SUGT1, SUGT1-DT, LINC00458, DIAPH3, BORA, MZT1, DIS3, PIBF1, LINC00393, UCHL3, ENSG00000261553, LMO7, KCTD12, AC000403.1, FBXL3, MYCBP2-AS1, SPRY2, SLITRK5,
MIR4500HG, GPR180, ABCC4, DNAJC3, DNAJC3-DT, RAP2A, AL442067.3, STK24, ENSG00000224418, CLYBL, GGACT, TMTC4, ENSG00000289594, ARGLU1, ENSG00000272274, ING1, ANKRD10, AL442128.2, ARHGEF7, AL139384.2, MCF2L, CDC16, CHAMP1, TEP1, ENSG00000259060,
ANG, RNASE4, ENSG00000259171, AL161668.2, NDRG2, AL161668.1, SUPT16H, LOC107984643, CHD8, RNF212B, EFS, DHRS4, DHRS4-AS1, PCK2, DCAF11, PSME1, RNF31, PSME2, ENSG00000259529, TM9SF1, ENSG00000288820, MDP1, ENSG00000260669, KHNYN, CBLN3,
SDR39U1, ENSG00000258744, G2E3, AP4S1, STRN3, HEATR5A, HEATR5A-DT, RNU6-8, SNX6, NFKBIA, RALGAPA1, BRMS1L, AL162311.3, PAX9, MIR4503, LOC105370460, DORIP1, ENSG00000258633, MIS18BP1, DNAAF2, ENSG00000214900, VCPKMT, L2HGDH, DMAC2L, MAP4K5,
ATL1, LOC105370489, GNG2, STYX, CDKN3, CGRRF1, AP5M1, EXOC5, TIMM9, KIAA0586, JKAMP, L3HYPDH, PCNX4, PCNX4-DT, DHRS7, MNAT1, TRMT5, SLC38A6, HIF1A-AS3, PPP2R5E, ENSG00000261242, ZBTB25, ZBTB1, PPP1R36, ENSG00000289290,
CHURC1-FNTB, CHURC1, GPX2, FNTB, GPHN, ACTN1, ENSG00000258689, MAP3K9, MAP3K9-DT, ENSG00000252839, ENSG00000258376, AC005280.2, ENSG00000285006, RIOX1, ZNF410, COQ6, FAM161B, BBOF1, ENTPD5, ALDH6A1, LIN52, EIF2B2, FLVCR2-AS1, VASH1, LINC01629,
CIPC, ENSG00000259164, NRXN3, AL049775.2, AL162171.1, FOXN3, EFCAB11, ENSG00000259053, RPS6KA5, GOLGA5, SERPINA12, ENSG00000258793, LOC105370645, VRK1, CCNK, SETD3, CCDC85C, YY1, ENSG00000258982, MIR770, AL355836.2, ENSG00000258404, PPP2R5C, ENSG00000259088, AL118558.3,
ENSG00000289482, MOK, CDC42BPB, TNFAIP2, BAG5, COA8, ENSG00000256500, ATP5MJ, MIR203A, INF2, SIVA1, ENSG00000279140, CRIP2, NIPA1, NIPA2, FMN1, LPCAT4, DPH6, DPH6-DT, GPR176, GPR176-DT, KNSTRN, RAD51, RAD51-AS1, RMDN3,
VPS18, DLL4, CHAC1, EXD1, CHP1, OIP5-AS1, MGA, MAPKBP1, JMJD7-PLA2G4B, JMJD7, AC020659.2, EHD4, TTBK2, CCNDBP1, AC068724.1, LOC124903478, MAPDA, LCMT2, MIR1282, HYPK, GOLM2, ENSG00000289277, EIF3J, EIF3J-DT, AC009996.1,
SPG11, SHF, AC051619.8, SLC30A4, DUT, DUT-AS1, CEP152, ENSG00000259700, SECISBP2L, DTWD1, FAM227B, LYSMD2, MAPK6, MAPK6-DT, ARPP19, LINC03065, TCF12, ENSG00000285253, TCF12-DT, ENSG00000278513, ADAM10, ENSG00000286897, BNIP2, ENSG00000259238, ICE2,
RORA-AS1, TLN2, LACTB, RPS27L, USP3, SNX1, PPIB, SPG21, DPP8, SLC24A1, INTS14, MAP2K1, AAGAB, IQCH, C15orf61, IQCH-AS1, MYO9A, SENP8, PARP6, HEXA, HEXA-AS1, ENSG00000260729, ARIH1, ENSG00000261423, LOXL1,
LOXL1-AS1, PML, ENSG00000260103, AC012435.3, ENSG00000275527, CLK3, FAM219B, PRMT2IP, NEIL1, ENSG00000275645, SIN3A, AC105137.2, SNUPN, AC105020.6, ENSG00000246877, LOC101929408, PSTPIP1, TSPAN3, ENSG00000259562, IREB2, HYKK, CHRNA5, ST20-MTHFS, ENSG00000288604, MESD,
TLNRD1, LOC128071545, IL16, STARD5, ZSCAN2, LOC102724452, ENSG00000173867, ABHD2, AC013565.3, RHCG, SEMA4B, GDPGP1, CIB1, ENSG00000284626, TTLL13, ENSG00000261147, RCCD1, ENSG00000258384, SV2B, AC127520.1, ST8SIA2, ENSG00000272888, CHD2, MIR3175, RGMA,
ENSG00000288991, ENSG00000259275, ARRDC4, FAM169BP, ENSG00000259341, CERS3, LINS1, ASB7, TM2D3, ENSG00000289028, MPG, ENSG00000282907, JMJD8, HAGHL, CCDC78, MSLN, ENSG00000279136, LMF1, TSR3, GNPTG, UNKL-AS1, MAPK8IP3, MRPS34, EME2, NUBP2,
SPSB3, FAHD1, TBL3, ENSG00000277602, CCNF, TEDC2, ENSG00000260874, PDPK1, SRRM2, SRRM2-AS1, ELOB, AC092117.1, LOC101929566, ENSG00000289222, PAQR4, PKMYT1, TNFRSF12A, CLDN6, HCFC1R1, THOC6, BICDL2, AC108134.2, LINC00921, ENSG00000290183, ZNF263,
IFT38, CREBBP, ENSG00000288935, GLIS2, NUDT16L1, DNAAF8, ANKS3, UBN1, PPL, ABAT, AC007218.1, GRIN2A, EMP2, LITAF, NTAN1, COQ7, COQ7-DT, SYT17, TMC5-AS1, VPS35L, THUMPD1, LDAF1, DNAH3, CRYM, METTL9,
UQCRC2, AC092119.2, EEF2K, POLR3E, USP31, SCNN1G, CCNYL7, UBFD1, EARS2, CHP2, PRKCB, LCMT1, LCMT1-AS1, ZKSCAN2, ZKSCAN2-DT, ATXN2L, AC145285.3, AC133550.2, NFATC2IP, SPNS1, ENSG00000261067, KIF22, ENSG00000280607, PRRT2, ENSG00000238045,
ENSG00000280893, PAGR1, ENSG00000281348, ALDOA, AC093512.1, MAPK3, CD2BP2, ENSG00000260219, TBC1D10B, DCTPP1, RNU7-61P, ZNF768, ENSG00000278922, ZNF688, AC002310.2, ZNF785, AC093249.2, FBRS, ENSG00000260899, TMEM265, ENSG00000280211, MIR762HG, MIR4519, BCL7C, MIR762,
AC135048.2, SETD1A, AC135048.3, HSD3B7, STX4, AC135050.3, ENSG00000280160, BCKDK, KAT8, AC135050.5, PRSS8, FUS, PYCARD, PYCARD-AS1, AC026471.4, ARMC5, AC026471.1, RUSF1, RUSF1-DT, AC023824.1, LOC112268173, ENSG00000260782, HDIP1, N4BP1, ENSG00000289119,
NOD2, CHD9NB, AKTIP, IRX3, ENSG00000245694, MT1F, MT1H, HERPUD1, NLRC5, RSPRY1, PSME3IP1, ADGRG1, USB1, ZNF319, CFAP20, ENSG00000260927, SETD6, ENSG00000289004, AC009055.2, CMTM3, DYNC1LI2, DYNC1LI2-DT, CES2, TRADD, FBXL8,
NOL3, FHOD1, ATP6V0D1, ATP6V0D1-DT, RIPOR1, ACD, PARD6A, CENPT, THAP11, PSMB10, SLC12A4, ESRP2, AC020978.4, HAS3, PDF, NIP7, COG8, NFAT5, MIR1538, CMTR2, LOC102723786, ZNF19, CHST4, PHLPP2, IST1,
AC009075.1, ZFHX3, AC099508.1, BCAR1, TMEM170A, ENSG00000261717, VAT1L, GCSH, ENSG00000260643, ENSG00000284512, HSBP1, CDH13-AS2, ENSG00000288849, OSGIN1, CLMB, C16orf95, C16orf95-DT, KLHDC4, AC126696.1, ZFPM1, MVD, SNAI3-AS1, PIEZO1, LOC101927793, ENSG00000287351,
RNU6-430P, ENSG00000197912, SPATA2L, VPS9D1, TCF25, CENPBD1P, AFG3L1P, DBNDD1, DRC4, TLCD3A, ENSG00000262434, AC087392.5, MYO1C, INPP5K, PITPNA-AS1, SMYD4, OVCA2, AC090617.10, SMG6, SRR, SGSM2, ZZEF1, CYB5D2, MED11, AC091153.4,
CHRNE, ENSG00000262678, KIF1C, ZFP3, ZFP3-DT, ZNF232, ZNF232-AS1, RABEP1, C1QBP, NLRP1, MED31, C17orf100, AC027763.2, BACC1, SLC16A13, RPL7AP64, ELP5, CTDNEP1, ENSG00000262302, SLC2A4, YBX2, NEURL4, ENSG00000224647, KCTD11, TMEM256,
ENSG00000262481, NLGN2, FXR2, DNAH2, KDM6B, CHD3, RNF227, CNTROB, TRAPPC1, ALOXE3, VAMP2, SNORD118, MIR4521, CTC1, PFAS, RPL26, ENSG00000263809, ENSG00000288750, USP43, AC118755.2, AC005291.2, DNAH9, HS3ST3B1, TEKT3, PIGL,
ZNF624, AC098850.2, PLD6, MED9, SREBF1, TOM1L2, MIEF2, EVPLL, PRPSAP2, SACK1G, AC124066.1, ALDH3A2, ULK2, AC015726.2, AKAP10, SPECC1-DT, NATD1, ENSG00000289453, MAP2K3, LOC124903956, LINC03146, KSR1, LYRM9, ENSG00000266202, ALDOC,
BLTP2, PROCA1, RAB34, FLOT2, AC024267.6, MYO18A, GIT1, ENSG00000263370, AC005562.1, ENSG00000248121, ENSG00000290395, CRLF3, RNF135, RAB11FIP4, MYO1D, ENSG00000267321, LOC101929494, RPL23, SNORA21, STARD3, GSDMA, PSMD3, ENSG00000265799, CASC3, RAPGEFL1,
RARA, ENSG00000287644, ENSG00000279806, SMARCE1, AC073508.3, ENSG00000264488, KRT10, ENSG00000278954, P3H4, FKBP10, ACLY, CNP, RAB5C, ENSG00000267261, ENSG00000267658, COASY, PTGES3L-AARSD1, RUNDC1, PTGES3L, BRCA1, NBR1, ENSG00000267002, ENSG00000267340, ETV4, TMEM101,
G6PC3, HROB, ATXN7L3-AS1, DBF4B, HEXIM1, AC142472.1, KANSL1, KANSL1-AS1, EFCAB13, ENSG00000263293, LRRC46, MRPL10, SP6, NFE2L1-DT, SNX11, HOXB9, ENSG00000244649, LINC03057, CALCOCO2, ENSG00000251461, ZNF652, ZNF652-AS1, DLX4, PDK2, ENSG00000250282,
XYLT2, ENSG00000253102, ANKRD40, NME2, AKAP1, AKAP1-DT, CUEDC1, AC015813.4, SRSF1, ENSG00000266086, PRR11, SKA2, VMP1, PTRH2, WFDC21P, APPBP2, ENSG00000259349, LINC02875, METTL2A, MRC2, LOC107985020, DCAF7, ENSG00000288894, STRADA, ERN1,
ENSG00000289957, SNORD104, SNHG25, GNA13, AXIN2, CEP112, NOL11, BPTF, KPNA2, PRO1804, ENSG00000228639, SLC39A11, CDC42EP4, FDXR, ATP5PD, KCTD2, ARMC7, JPT1, SMIM5, RECQL5, SAP30BP, AC087289.1, UNC13D, WBP2, MRPL38,
ACOX1, TEN1, TEN1-CDK3, EVPL, EXOC7, PRPSAP1, SPHK1, UBE2O, AANAT, RHBDF2, ST6GALNAC2, LOC105274304, AC016168.4, SEC14L1, SYNGR2, ENSG00000267737, SOCS3, SOCS3-DT, CBX8, TBC1D16, CCDC40, RNF213, TEPSIN, AC110285.5, HGS,
ARL16, LRRC45, CENPX, RAC3, DCXR, DCXR-DT, RAB40B, ENSG00000289945, USP14, THOC1, ENSG00000263884, TYMS, ENSG00000176912, AP001178.1, NDC80, METTL4, LPIN2, ENSG00000177337, LINC00667, ENSG00000264575, AP001496.2, AP005432.2, PPP4R1, VAPA, AC006238.1,
IMPA2, AP005264.1, PRELID3A, ENSG00000267570, SEH1L, RNMT, MIMS1, ROCK1, ESCO1, GATA6, GATA6-AS1, CABYR, OSBPL1A, TAF4B, KCTD1, DSC3, DSC2, ENSG00000265888, TRAPPC8, RNF138, ENSG00000265008, GAREM1, LOC112268208, DTNA, MAPRE2,
ZNF396, MOCOS, COSMOC, LINC01902, HDHD2, IER3IP1, ENSG00000267228, CTIF, DYM, C18orf32, AC100778.3, MIR1539, CXXC1, ME2, MEX3C, ATP8B1-AS1, ATP8B1, NEDD4L, SEC11C, PMAIP1, ZCCHC2, PHLPP1, KDSR, KDSR-DT, HMSD,
SERPINB8, LOC105372165, CYB5A, ZNF236, ZNF236-DT, CTDP1, CTDP1-DT, AC068473.5, TXNL4A, RBFA, AC090360.1, PARD6G-AS1, TPGS1, ENSG00000267036, FSTL3, MISP, ENSG00000267530, LOC101928450, AC004528.1, FAM174C, DAZAP1, C19orf25, REEP6, AC005256.1, ATP8B3,
ABHD17A, ADAT3, IZUMO4, MOB3A, LINC01775, GADD45B, ZNF555, ENSG00000288906, TLE6, DOHH, MFSD12, AC005786.2, ENSG00000266959, ENSG00000279590, ZFR2, DAPK3, ZBTB7A, YJU2, ENSG00000280247, SH3GL1, UBXN6, HDGFL2, AC011498.1, PLIN3, ENSG00000233270,
CATSPERD, LONP1, CAPS, AC104532.2, RFX2, CLPP, AC011491.3, GTF2F1, ENSG00000214347, MIR6790, TRIP10, GPR108, SH2D3A, ZNF557, MBD3L3, INSR, ARHGEF18, ENSG00000267852, ENSG00000267952, MCOLN1, PNPLA6, LRRC8E, SNAPC2, MARCHF2, ZNF558,
MBD3L1, AC008734.2, ZNF699, ZNF559, ZNF559-ZNF177, ZNF426, ZNF426-DT, ZNF561, ZNF561-AS1, ZNF562, ENSG00000196605, PIN1, PIN1-DT, OLFM2, COL5A3, MRPL4, CDC37, MIR1181, PDE4A, ATG4D, KRI1, CARM1, TMEM205, CCDC159, PRKCSH,
ODAD3, ZNF627, ZNF823, LOC100289333, ZNF44, ZNF442, ENSG00000269242, WDR83OS, ENSG00000269590, DHPS, ENSG00000285589, TRIR, GET3, MIR5684, FARSA, DAND5, TRMT1, NACC1, STX10, ZSWIM4, ASF1B, ADGRL1-AS1, ENSG00000266913, ADGRE5, DNAJB1,
HACL2, MIR1470, TPM4, AC008764.2, USE1, DDA1, ANO8, GTPBP3, MVB12A, SLC27A1, MAP1S, KCNN1, ARRDC2, IFI30, MPV17L2, PDE4C, AC010335.1, ELL, REX1BD, KLHL26, UPF1, SUGP2, ARMC6, ENSG00000288837, ENSG00000213999,
ENSG00000064489, RFXANK, BORCS8, AC092067.1, ENSG00000266904, ZNF56P, ZNF254, AC092279.1, LINC00662, LINC02987, C19orf12, ENSG00000289030, PDCD5, NUDT19, ENSG00000267475, CEP89, FAAP24, RHPN2, AC008738.1, ENSG00000289378, CEBPA, CEBPA-DT, PEPD, ENSG00000277013, ENSG00000289539,
ZNF181, AC020910.5, ZNF792, FXYD3, IGFLR1, PROSER3, ARHGAP33, APLP1, ZNF146, ZNF565, AC092295.1, ZNF260, ZNF461, ZNF829, ZNF527, ZNF569, SIPA1L3, WDR87, GGN, SPRED3, MAP4K1-AS1, ACTN4, ENSG00000269547, GMFG, SAMD4B,
AC011445.2, ENSG00000288919, ZFP36, RPS16, PSMC4, AKT2, PLD3, SERTAD1, AC010271.2, BLVRB, SPTBN4, SHKBP1, NUMBL, RAB4B, ENSG00000171570, CYP2S1, TMEM91, TGFB1, DMAC2, ZNF574, ENSG00000289115, DEDD2, ZNF526, GSK3A, ENSG00000279539,
CIC, ZNF575, AC006213.2, ENSG00000267191, ZNF233, ENSG00000267188, ZNF229, ZNF180, MIR4531, CLASRP, ENSG00000267348, PPP1R37, KLC3, PPP1R13L, POLR1G, RTN2, EML2, MIR330, ENSG00000267395, CCDC61, LOC105372424, PPP5C, DACT3, DACT3-AS1, AC008635.1,
AP2S1, ARHGAP35, NPAS1, CCDC9, AC008532.1, INAFM1, DHX34, ENSG00000288827, KPTN, ENSG00000268061, BICRA, AC010519.1, BICRA-AS2, LIG1, ZSWIM9, ZNF114, ENSG00000268186, KDELR1, LMTK3, SACK1E, SPHK2, RPL18, FUT2, MAMSTR, PPP1R15A,
NUCB1, DHDH, GYS1, RUVBL2, SLC17A7, PIH1D1, ALDH16A1, RPS11, FCGRT, PRRG2, NOSIP, PRR12, RRAS, AP2A1, FUZ, PTOV1, PTOV1-AS1, PNKP, AKT1S1, TBC1D17, IL4I1, ATF5, NUP62, VRK3, ZNF473,
ZNF473CR, ZNF473-AS1, KCNC3, NR1H2, POLD1, GARIN5A, EMC10, KLK10, KLK11, SPACA6, ZNF613, ZNF841, ZNF766, ZNF578, AC010332.3, ZNF701, LOC137778871, ZNF83, LOC122539214, ZNF600, ZNF816, ZNF816-ZNF321P, ZNF160, ZNF415, ZNF347
